Organism: Homo sapiens
Source: DrugCentral

Targets (16):
- GPR17 (G protein-coupled receptor 17): agonist; pEC50 7.43; gpcr
- HSPA1A (heat shock protein family A (Hsp70) member 1A): pIC50 5.47; unclassified
- HSPA8 (heat shock protein family A (Hsp70) member 8): pIC50 4.76; unclassified
- JAK2 (Janus kinase 2): pKd 5.89; kinase
- MAP3K7 (mitogen-activated protein kinase kinase kinase 7): pKd 5.55; kinase
- MAPKAPK2 (MAPK activated protein kinase 2): pIC50 5.55; kinase
- P2RX1 (purinergic receptor P2X 1): agonist; pEC50 7.25; ion channel
- P2RX3 (purinergic receptor P2X 3): pKi 7.836; ion channel
- P2RX4 (purinergic receptor P2X 4): agonist; pEC50 6.3; ion channel
- P2RY1 (purinergic receptor P2Y1): pEC50 6.07; gpcr
- P2RY11 (purinergic receptor P2Y11): pEC50 5.17; gpcr
- P2RY13 (purinergic receptor P2Y13): agonist; pIC50 5.4; gpcr
- P2RY2 (purinergic receptor P2Y2): agonist; pEC50 7.1; gpcr
- P2RY4 (pyrimidinergic receptor P2Y4): pKi 6.2; gpcr
- TRAP1 (TNF receptor associated protein 1): pIC50 4.5; unclassified
- TRPM4 (transient receptor potential cation channel subfamily M member 4): blocker; pIC50 5.8; ion channel

Compound: adenosine triphosphate
